Organism: Homo sapiens
Source: DISEASES (Jensen lab), knowledge channel; confidence from 1 to 5

Genes annotated directly (2):
- JAK2 (Janus kinase 2): confidence 5, MedlinePlus
- TET2 (tet methylcytosine dioxygenase 2): confidence 5, MedlinePlus

Term: ICD10:C94
